Sapovirus C12 Coat protein
Homo sapiens, Enrichr library Virus-Host PPI P-HIPSTer 2020

Set type: human proteins that interact, or are predicted to interact, with a virus or viral protein
Resource: http://phipster.org/

Genes (21):
APP, ATM, BRCA1, CD8A, CSNK2A1, EP300, FN1, GRB2, HSP90AA1, NPM1, SFN, SRC, STAT1, STAT3, VCAM1, YWHAB, YWHAE, YWHAG, YWHAH, YWHAQ, YWHAZ
